Disease: inverted papilloma
Species: Danio rerio
Database: Alliance of Genome Resources disease annotations
Description: A mucosal tumor of the urinary bladder or nasal cavity in which proliferating epithelium is invaginated beneath the surface and is more smoothly rounded than in other papillomas. (Stedman, 25th ed)
Identifier: DOID:3179
Synonyms: Inverted Papillomas; squamous cell inverted papilloma
Parent terms: is a papilloma
Evidence codes: IEA electronic annotation

Associated genes (6):
- cdkn1a (cyclin dependent kinase inhibitor 1A): marker via orthology, IEA based on CDKN1A (Hsa)
- hgfb (hepatocyte growth factor b): marker via orthology, IEA based on HGF (Hsa)
- kdr (kinase insert domain receptor (a type III receptor tyrosine kinase)): marker via orthology, IEA based on KDR (Hsa)
- vegfaa (vascular endothelial growth factor Aa): marker via orthology, IEA based on VEGFA (Hsa)
- vegfab (vascular endothelial growth factor Ab): marker via orthology, IEA based on VEGFA (Hsa)
- hgfa (hepatocyte growth factor a): marker via orthology, IEA based on HGF (Hsa)
